# cell tip

Organism: Homo sapiens
Source: Harmonizome dataset COMPARTMENTS Curated Protein Localization Evidence Scores
Set type: cellular component
Association: protein-cellular component associations by integrating evidence from manual literature curation
Measurement: association by literature curation

The region at either end of the longest axis of a cylindrical or elongated cell. (Gene Ontology, GO_0051286)

Genes (7):
- PI4K2A (phosphatidylinositol 4-kinase type 2 alpha)
- EZR (ezrin)
- SLC32A1 (solute carrier family 32 member 1)
- RAB8B (RAB8B, member RAS oncogene family)
- TRPM1 (transient receptor potential cation channel subfamily M member 1)
- GRM6 (glutamate metabotropic receptor 6)
- RDX (radixin)
